Organism: Caenorhabditis elegans
Source: Gene Ontology annotations
Aspect: molecular function
Evidence codes: IBA biological aspect of ancestor

Genes annotated directly (2):
- gpdh-1: enables, IBA
- gpdh-2: enables, IBA

GO term: glycerol-3-phosphate dehydrogenase [NAD(P)+] activity
Catalysis of the reaction: sn-glycerol 3-phosphate + NAD(P)+ = glycerone phosphate + NAD(P)H + H+.
Identifier: GO:0047952
Synonyms: glycerol phosphate dehydrogenase (nicotinamide adenine dinucleotide (phosphate)) activity; glycerol-3-phosphate dehydrogenase (NAD(P)+) activity
Parent terms: is a oxidoreductase activity, acting on the CH-OH group of donors, NAD or NADP as acceptor
Child terms with annotated genes: glycerol-3-phosphate dehydrogenase (NAD+) activity (2)
